Relations of Homo sapiens CMPK1 in MSigDB transcription factor motif sets, through Pathway Commons

CMPK1 has its expression controlled by LEF1; TFDP1; ZBTB14.